# immunodeficiency 99

Organism: Homo sapiens
Source: Rat Genome Database disease ontology annotations
Evidence codes: IAGP association of genotype and phenotype

A combined T cell and B cell immunodeficiency that is characterized by the onset of recurrent sinopulmonary infections in early childhood and that has material basis in homozygous mutation in the CTNNBL1 gene on chromosome 20q11.

Genes annotated directly (1):
- CTNNBL1 (catenin beta like 1): IAGP from ClinVar; IAGP from OMIM

Identifier: DOID:0061069
Synonyms: IMD99; immunodeficiency 99 with hypogammaglobulinemia and autoimmune cytopenias
Parent terms: is a autosomal recessive disease; is a combined T cell and B cell immunodeficiency
